Disease: congenital dyserythropoietic anemia
Species: Rattus norvegicus
Database: Alliance of Genome Resources disease annotations
Description: A congenital hemolytic anemia characterized by ineffective erythropoiesis, and resulting from a decrease in the number of red blood cells (RBCs) in the body and a less than normal quantity of hemoglobin in the blood.
Identifier: DOID:1338
Synonyms: Congenital Dyserythropoietic Anemias; congenital dyshaematopoietic anaemia
Parent terms: is a congenital hemolytic anemia
Child terms with annotated genes: congenital dyserythropoietic anemia type IIIb (1); congenital dyserythropoietic anemia type IVb (1); Majeed syndrome (1); congenital dyserythropoietic anemia type I (2); congenital dyserythropoietic anemia type IIIa (1); congenital dyserythropoietic anemia type IVa (1); congenital dyserythropoietic anemia type II (2)
Evidence codes: IEA electronic annotation

Associated genes (3):
- Cdan1 (codanin 1): implicated via orthology, IEA based on CDAN1 (Hsa)
- Diaph3 (diaphanous-related formin 3): implicated via orthology, IEA based on Diaph3 (Mmu)
- Man2a1 (mannosidase, alpha, class 2A, member 1): implicated via orthology, IEA based on Man2a1 (Mmu)

Further genes annotated to more specific terms (7):
Racgap1, Sec23b, Kif23, Sec23a, Cdin1, Klf1, Lpin2
